Disease: Weill-Marchesani 4 syndrome, recessive
Species: Homo sapiens
Database: GenCC gene-disease validity submissions
Identifier: MONDO:0013176

Genes (1):
- ADAMTS17 (ADAM metallopeptidase with thrombospondin type 1 motif 17): moderate (autosomal recessive, Ambry Genetics); definitive (autosomal recessive, Illumina) PMID:19836009 PMID:20301293; strong (autosomal recessive, Labcorp Genetics (formerly Invitae)) PMID:19836009 PMID:24940034; supportive (autosomal recessive, Orphanet) PMID:19836009; 2 more
